Organism: Drosophila melanogaster
Source: FlyEnrichr library GO Biological Process GeneRIF Predicted zscore
Set type: genes predicted for the term from their co-expression with genes already linked to it

Genes (83):
- 18w (18 wheeler)
- AdamTS-A (ADAM metallopeptidase with thrombospondin type 1 motif A)
- Ask1 (Apoptotic signal-regulating kinase 1)
- beta-Spec (beta Spectrin)
- bowl (brother of odd with entrails limited)
- Bruce (BIR repeat containing ubiquitin-conjugating enzyme)
- CG3632 (uncharacterized protein)
- CG42637 (uncharacterized protein)
- Chc (Clathrin heavy chain)
- chico (chico)
- Cip4 (Cdc42-interacting protein 4)
- Cirl (Calcium-independent receptor for alpha-latrotoxin)
- ck (crinkled)
- Dad (Daughters against dpp)
- dally (division abnormally delayed)
- DCP2 (Decapping protein 2)
- Dhc64C (Dynein heavy chain 64C)
- dia (diaphanous)
- DIP2 (DISCO Interacting Protein 2)
- dlp (dally-like)
- Dredd (Death related ced-3/Nedd2-like caspase)
- drpr (draper)
- Dys (Dystrophin)
- EcR (Ecdysone receptor)
- Egfr (Epidermal growth factor receptor)
- Eph (Eph receptor tyrosine kinase)
- Ephrin (ephrin)
- ewg (erect wing)
- Fas3 (Fasciclin 3)
- fng (fringe)
- fra (frazzled)
- ft (fat)
- fwd (four wheel drive)
- fz2 (frizzled 2)
- Gli (Gliotactin)
- Indy (I'm not dead yet)
- IP3K2 (Inositol 1,4,5-triphosphate kinase 2)
- Ire1 (Inositol-requiring enzyme-1)
- Itpr (Inositol 1,4,5,-trisphosphate receptor)
- Kdm2 (Lysine demethylase 2)
- klar (klarsicht)
- kug (kugelei)
- l(2)gl (lethal (2) giant larvae)
- LanB1 (LanB1)
- Lrrk (Leucine-rich repeat kinase)
- mbc (myoblast city)
- mew (multiple edematous wings)
- mib1 (mind bomb 1)
- mth (methuselah)
- mthl10 (methuselah-like 10)
- mys (myospheroid)
- N (Notch)
- Nrg (Neuroglian)
- Nrx-IV (Neurexin IV)
- par-1 (par-1)
- Pcf11 (Pcf11 cleavage and polyadenylation factor subunit)
- PGRP-LF (Peptidoglycan recognition protein LF)
- pk (prickle)
- Pld (Phospholipase D)
- PlexA (Plexin A)
- PlexB (Plexin B)
- Ptp10D (Protein tyrosine phosphatase 10D)
- Ptp69D (Protein tyrosine phosphatase 69D)
- Rac2 (Rac2)
- rhea (rhea)
- Rme-8 (Receptor mediated endocytosis 8)
- rols (rolling pebbles)
- scb (scab)
- Ser (Serrate)
- shg (shotgun)
- sinu (sinuous)
- Slik (Sterile20-like kinase)
- Stat92E (Signal-transducer and activator of transcription protein at 92E)
- Tango1 (Transport and Golgi organization 1)
- tkv (thickveins)
- Tnks (tankyrase)
- Tollo (tollo)
- Trpml (Transient receptor potential cation channel, mucolipin)
- tud (tudor)
- Uggt (UDP-glucose-glycoprotein glucosyltransferase)
- vari (varicose)
- wnd (wallenda)
- zip (zipper)

Set: phagocytosis, recognition (GO:0006910)
